# BAT3 complex

Organism: Macaca mulatta
Source: Gene Ontology annotations
Aspect: cellular component
Evidence codes: IBA biological aspect of ancestor; IEA electronic annotation

A protein complex found in mammals that transfers tail-anchored (TA) proteins from SGTA to GET3 (ASNA1/TRC4) for targeting to the endoplasmic reticulum membrane. Also chaperones polypeptides from the endoplasmic reticulum retrotranslocation machinery to the proteasome, maintaining the solubility of substrates to improve ER-associated protein degradation (ERAD). Consists of BAG6 (BAT3) and its cofactors GET4 (TRC35) and UBL4A.

Genes annotated directly (3):
- UBL4A (ubiquitin like 4A): part of, IBA
- BAG6 (BAG cochaperone 6): part of, IEA; IBA
- GET4 (guided entry of tail-anchored proteins factor 4): part of, IBA; IEA

Identifier: GO:0071818
Synonyms: Bag6 complex; BAG6-UBL4A-TRC35 complex
Parent terms: is a ER membrane insertion complex
